Organism: Sus scrofa
Source: Gene Ontology annotations
Aspect: biological process
Evidence codes: IBA biological aspect of ancestor; IEA electronic annotation; ISS sequence or structural similarity

Genes annotated directly (5):
- JAK2 (Janus kinase 2): involved in, IEA
- MPL (MPL proto-oncogene, thrombopoietin receptor): involved in, IBA; IEA
- SH2B3 (SH2B adaptor protein 3): involved in, IBA; IEA
- STAT5A (signal transducer and activator of transcription 5A): involved in, IEA
- THPO (thrombopoietin): involved in, IBA; IEA; ISS

GO term: thrombopoietin-mediated signaling pathway
The series of molecular signals initiated by thrombopoietin binding to its receptor on the surface of a target cell, and ending with the regulation of a downstream cellular process, e.g. transcription.
Identifier: GO:0038163
Synonyms: THPO signaling pathway; THPO/MPL signaling pathway; thrombopoietin receptor signaling pathway
Parent terms: is a chemokine-mediated signaling pathway
